# Tibial deviation of toes

Organism: Homo sapiens
Source: Human Phenotype Ontology gene annotations

Genes with this phenotype in their diseases (2):
- HOXA13 (homeobox A13): hand-foot-genital syndrome (OMIM:140000, 3/3)
- EIF4A3 (eukaryotic translation initiation factor 4A3): Richieri Costa-Pereira syndrome (OMIM:268305, 24/26)

Identifier: HP:0100499
Synonyms: Medial deviation of toes
Parent terms: is a Deviation of toes
